Elevated expression in lower rhombic lip (brain cell type)
Homo sapiens, Human Protein Atlas

Genes (198):
- ABCB4: (group enriched, 12.0 nCPM)
- ACSM4: (cell type enhanced, 9.4 nCPM)
- ADAM7: (cell type enhanced, 10.7 nCPM)
- ADAMTS20: (group enriched, 192.9 nCPM)
- ADCYAP1: (cell type enhanced, 81.8 nCPM)
- ANK1: (cell type enhanced, 286.0 nCPM)
- ANKRD18B: (cell type enhanced, 58.9 nCPM)
- ANKRD55: (group enriched, 88.1 nCPM)
- AQP3: (group enriched, 16.7 nCPM)
- AQP7: (cell type enhanced, 19.0 nCPM)
- ARHGAP9 (Rho GTPase activating protein 9): (group enriched, 15.7 nCPM)
- ARHGEF16: (cell type enhanced, 11.4 nCPM)
- ARTN: (group enriched, 15.5 nCPM)
- BARHL1: (group enriched, 34.0 nCPM)
- BDKRB2: (cell type enhanced, 13.6 nCPM)
- BHLHA9: (cell type enhanced, 5.6 nCPM)
- BICDL2: (cell type enhanced, 16.2 nCPM)
- BLACAT1 (BLACAT1 overlapping LEMD1 locus): (group enriched, 5.5 nCPM)
- BTNL9: (cell type enhanced, 143.4 nCPM)
- C6orf141: (group enriched, 68.0 nCPM)
- C8orf90: (cell type enhanced, 6.2 nCPM)
- CABP7: (cell type enhanced, 14.7 nCPM)
- CALB2: (cell type enhanced, 196.7 nCPM)
- CCDC197: (cell type enriched, 2.8 nCPM)
- CD163L1: (cell type enhanced, 50.7 nCPM)
- CD300LF: (cell type enhanced, 20.3 nCPM)
- CDCA2: (cell type enhanced, 3.3 nCPM)
- CDH23: (cell type enhanced, 147.5 nCPM)
- CDH7: (cell type enhanced, 689.0 nCPM)
- CDT1: (cell type enhanced, 2.1 nCPM)
- CER1: (cell type enhanced, 1.1 nCPM)
- CFC1: (cell type enhanced, 14.9 nCPM)
- CHRND: (cell type enhanced, 1.9 nCPM)
- CHST8: (cell type enhanced, 181.8 nCPM)
- CIB4 (calcium and integrin binding family member 4): (cell type enhanced, 7.7 nCPM)
- CLEC4M: (cell type enhanced, 1.4 nCPM)
- CLRN1: (cell type enhanced, 1.4 nCPM)
- CPNE9: (group enriched, 203.7 nCPM)
- CRYBA2: (cell type enriched, 5.5 nCPM)
- CRYGD: (cell type enhanced, 2.9 nCPM)
- CTXN3: (group enriched, 53.8 nCPM)
- CXCL5 (C-X-C motif chemokine ligand 5): (cell type enhanced, 2.6 nCPM)
- CYP26B1: (group enriched, 62.9 nCPM)
- CYP2S1: (cell type enhanced, 3.8 nCPM)
- DEFB131A: (cell type enhanced, 2.4 nCPM)
- DNAJC22: (cell type enhanced, 5.8 nCPM)
- DNAJC5B: (group enriched, 1.3 nCPM)
- DRGX: (group enriched, 17.0 nCPM)
- EGF: (cell type enhanced, 44.0 nCPM)
- EGFLAM: (cell type enhanced, 58.0 nCPM)
- ELAVL4: (cell type enhanced, 507.2 nCPM)
- ELMO3: (cell type enhanced, 7.1 nCPM)
- ENSG00000258691: (cell type enhanced, 2.7 nCPM)
- EPN3: (cell type enhanced, 6.5 nCPM)
- ESRP1: (cell type enhanced, 3.8 nCPM)
- EVPL: (group enriched, 4.1 nCPM)
- EXOC3L1: (cell type enhanced, 4.8 nCPM)
- FAM163A: (cell type enhanced, 164.6 nCPM)
- FAM240C: (cell type enhanced, 3.0 nCPM)
- FAM43A: (cell type enhanced, 59.2 nCPM)
- FGF5: (cell type enhanced, 62.4 nCPM)
- FHOD3: (cell type enhanced, 920.2 nCPM)
- FLT3: (cell type enhanced, 79.5 nCPM)
- GABRR3: (cell type enhanced, 3.3 nCPM)
- GADL1: (group enriched, 28.4 nCPM)
- GALNT12: (cell type enhanced, 50.2 nCPM)
- GCHFR: (cell type enhanced, 20.7 nCPM)
- GCOM1: (cell type enhanced, 4.6 nCPM)
- GFY: (cell type enhanced, 1.2 nCPM)
- GLRA1: (cell type enhanced, 33.0 nCPM)
- GLTPD2: (cell type enhanced, 1.1 nCPM)
- GPAT3: (cell type enhanced, 99.4 nCPM)
- GPC5: (cell type enhanced, 5156.8 nCPM)
- GPR149: (cell type enhanced, 163.9 nCPM)
- GPRIN2: (cell type enhanced, 5.9 nCPM)
- GRIK1: (cell type enhanced, 3228.1 nCPM)
- GUCY2D: (cell type enhanced, 2.0 nCPM)
- GULP1: (cell type enhanced, 920.1 nCPM)
- HCRTR2: (cell type enhanced, 211.5 nCPM)
- HOXA2: (cell type enhanced, 3.4 nCPM)
- HOXA3: (cell type enhanced, 21.2 nCPM)
- HOXB2: (cell type enhanced, 15.9 nCPM)
- HOXB3: (cell type enhanced, 27.4 nCPM)
- HOXC4: (cell type enriched, 26.3 nCPM)
- HOXD3: (cell type enhanced, 26.3 nCPM)
- HSPB3: (cell type enhanced, 11.6 nCPM)
- IDO1: (cell type enhanced, 1.2 nCPM)
- IDO2: (cell type enriched, 10.3 nCPM)
- IGFBP1: (cell type enhanced, 1.1 nCPM)
- IGSF9: (cell type enhanced, 3.2 nCPM)
- IL1RAPL2: (cell type enhanced, 438.2 nCPM)
- INSRR: (group enriched, 41.2 nCPM)
- IQGAP3: (cell type enhanced, 1.8 nCPM)
- IRX1: (group enriched, 30.8 nCPM)
- IRX2: (cell type enhanced, 89.3 nCPM)
- IYD: (group enriched, 6.7 nCPM)
- IZUMO3: (cell type enriched, 8.5 nCPM)
- KANK4: (cell type enhanced, 80.9 nCPM)
- KCNMB1: (group enriched, 50.2 nCPM)
- KCNQ5: (cell type enhanced, 5906.4 nCPM)
- KIF14: (cell type enhanced, 5.5 nCPM)
- KLHL1: (cell type enhanced, 368.7 nCPM)
- KLK10: (cell type enhanced, 23.4 nCPM)
- KLK4 (kallikrein related peptidase 4): (group enriched, 3.0 nCPM)
- KLK7: (cell type enhanced, 9.3 nCPM)
- KRT18: (group enriched, 45.2 nCPM)
- KRT8: (cell type enhanced, 15.3 nCPM)
- KRTAP5-11 (keratin associated protein 5-11): (cell type enhanced, 13.3 nCPM)
- LBHD2: (group enriched, 5.5 nCPM)
- LEMD1: (cell type enhanced, 47.5 nCPM)
- LMNTD2: (cell type enhanced, 10.3 nCPM)
- MAB21L2 (mab-21 like 2): (group enriched, 23.9 nCPM)
- MATN1: (cell type enriched, 13.7 nCPM)
- MEI4: (cell type enhanced, 80.7 nCPM)
- MME: (group enriched, 200.6 nCPM)
- MOCOS: (cell type enhanced, 23.6 nCPM)
- MRGPRE: (cell type enhanced, 9.8 nCPM)
- MRGPRX3: (cell type enhanced, 1.0 nCPM)
- MS4A6E: (group enriched, 23.4 nCPM)
- MUC12: (cell type enhanced, 9.2 nCPM)
- MVK: (cell type enhanced, 41.1 nCPM)
- MYC: (cell type enhanced, 12.6 nCPM)
- MYZAP: (group enriched, 1.3 nCPM)
- NDST4: (cell type enriched, 602.3 nCPM)
- NEFH: (cell type enhanced, 112.6 nCPM)
- NEFL: (cell type enhanced, 444.3 nCPM)
- NEFM: (cell type enhanced, 249.4 nCPM)
- NKAIN1: (cell type enhanced, 59.0 nCPM)
- NKAPL: (cell type enhanced, 32.0 nCPM)
- NKPD1: (cell type enhanced, 6.4 nCPM)
- NKX2-8 (NK2 homeobox 8): (group enriched, 2.7 nCPM)
- NOXO1: (cell type enhanced, 13.1 nCPM)
- NRG1: (cell type enhanced, 10642.2 nCPM)
- NTRK1: (cell type enhanced, 25.4 nCPM)
- NXPH2: (group enriched, 316.8 nCPM)
- OR2T12: (cell type enhanced, 1.4 nCPM)
- OR4D1: (cell type enhanced, 3.4 nCPM)
- OR9H1: (cell type enhanced, 5.1 nCPM)
- PADI1: (cell type enhanced, 6.7 nCPM)
- PALM3: (cell type enhanced, 3.8 nCPM)
- PCP4L1: (group enriched, 50.8 nCPM)
- PCSK9: (group enriched, 10.3 nCPM)
- PHOSPHO1: (cell type enhanced, 3.2 nCPM)
- PKIB (cAMP-dependent protein kinase inhibitor beta): (cell type enhanced, 159.7 nCPM)
- PLA2G3: (group enriched, 6.0 nCPM)
- POU4F2: (cell type enriched, 6.2 nCPM)
- PROC: (cell type enhanced, 6.0 nCPM)
- PRPH: (cell type enhanced, 1.2 nCPM)
- PRSS50: (cell type enhanced, 2.0 nCPM)
- PRSS56: (cell type enhanced, 8.7 nCPM)
- PTPN20 (protein tyrosine phosphatase non-receptor type 20): (cell type enhanced, 131.3 nCPM)
- PTX3: (cell type enhanced, 5.8 nCPM)
- QRFPR: (cell type enhanced, 46.3 nCPM)
- RASGEF1B: (group enriched, 1106.4 nCPM)
- RESP18: (cell type enhanced, 5.4 nCPM)
- RET: (cell type enhanced, 23.0 nCPM)
- RGPD3: (group enriched, 6.7 nCPM)
- RHOV (ras homolog family member V): (cell type enhanced, 5.8 nCPM)
- ROBO2: (cell type enhanced, 8990.0 nCPM)
- RPEL1: (cell type enhanced, 2.4 nCPM)
- S100A10 (S100 calcium binding protein A10): (cell type enhanced, 97.5 nCPM)
- SDR16C5: (cell type enhanced, 21.3 nCPM)
- SEC14L4: (cell type enhanced, 2.6 nCPM)
- SEC14L6: (cell type enhanced, 17.6 nCPM)
- SEMA3A: (cell type enhanced, 307.1 nCPM)
- SIGIRR: (cell type enhanced, 90.8 nCPM)
- SLC17A6: (group enriched, 196.0 nCPM)
- SLC30A8: (cell type enhanced, 28.0 nCPM)
- SNCG: (cell type enhanced, 535.4 nCPM)
- SNTG2: (cell type enhanced, 283.5 nCPM)
- SPATC1: (cell type enhanced, 42.2 nCPM)
- SPEGNB: (cell type enhanced, 5.5 nCPM)
- SPHK1: (cell type enhanced, 9.2 nCPM)
- ST8SIA2: (cell type enhanced, 106.6 nCPM)
- STEAP3: (cell type enhanced, 26.7 nCPM)
- SYCE3: (cell type enhanced, 1.1 nCPM)
- SYNE4: (group enriched, 18.1 nCPM)
- SYT10: (cell type enhanced, 253.4 nCPM)
- SYT2: (cell type enhanced, 132.9 nCPM)
- TAFA1: (cell type enhanced, 2599.0 nCPM)
- TBX5: (cell type enhanced, 3.0 nCPM)
- THSD7B: (cell type enhanced, 1689.0 nCPM)
- TINAG: (cell type enriched, 79.3 nCPM)
- TMEM61: (cell type enhanced, 12.7 nCPM)
- TMPRSS11F: (cell type enhanced, 7.1 nCPM)
- TNFRSF12A: (cell type enhanced, 10.7 nCPM)
- TPBG: (cell type enhanced, 47.8 nCPM)
- TPO: (cell type enhanced, 6.6 nCPM)
- TRAPPC3L: (cell type enhanced, 6.0 nCPM)
- TRIM49B: (cell type enhanced, 1.3 nCPM)
- TRPC7: (cell type enhanced, 52.8 nCPM)
- TUNAR (transmembrane neural differentiation associated intracellular calcium regulator): (cell type enhanced, 55.9 nCPM)
- TXK: (cell type enhanced, 85.6 nCPM)
- UGT3A1: (cell type enhanced, 1.6 nCPM)
- UGT3A2: (cell type enhanced, 2.8 nCPM)
- ULBP2: (cell type enhanced, 7.5 nCPM)
- VAMP1: (cell type enhanced, 72.5 nCPM)
- VEPH1 (ventricular zone expressed PH domain containing 1): (group enriched, 59.4 nCPM)
